Organism: Homo sapiens
Source: Enrichr library Rare Diseases GeneRIF Gene Lists
Set type: genes associated with a disease
Resource: https://www.ncbi.nlm.nih.gov/gene/about-generif

Genes (12):
- ANO5 (anoctamin 5)
- ANXA1 (annexin A1)
- ANXA2 (annexin A2)
- ANXA5 (annexin A5)
- CASQ1 (calsequestrin 1)
- CAV3 (caveolin 3)
- DYSF (dysferlin)
- MYOM2 (myomesin 2)
- PARVB (parvin beta)
- RAB27A (RAB27A, member RAS oncogene family)
- SMPD1 (sphingomyelin phosphodiesterase 1)
- SYTL2 (synaptotagmin like 2)

Set: Miyoshi myopathy
